microRNA set: positive regulation of protein insertion into mitochondrial membrane involved in apoptotic signaling pathway (GO:1900740)
Species: Mus musculus
Database: miEAA, GO Annotations indirect mature

microRNAs (19):
- mmu-miR-139-5p
- mmu-miR-155-5p
- mmu-miR-23a-3p
- mmu-miR-24-3p
- mmu-miR-27a-3p
- mmu-miR-29b-3p
- mmu-miR-3082-5p
- mmu-miR-30e-5p
- mmu-miR-329-3p
- mmu-miR-342-3p
- mmu-miR-362-3p
- mmu-miR-377-3p
- mmu-miR-425-5p
- mmu-miR-466f-3p
- mmu-miR-466i-3p
- mmu-miR-466m-3p
- mmu-miR-466o-3p
- mmu-miR-5135
- mmu-miR-665-3p
